Organism: Mus musculus
Source: MSigDB 2026.2.Mm, Mammalian Phenotype Ontology

Members (1770):
1700016L21Rik, 2310022B05Rik, 2810408A11Rik, 3425401B19Rik, 9430015G10Rik, Aars2, Abcb1a, Abcb4, Abcc2, Abcc9, Abce1, Abcg1, Abcg5, Abhd10, Abl1, Ablim3, Acan, Ace, Ace2, Acer1, Ache, Ackr4, Acoxl, Acp2, Acsl3,
Acsm1, Ada, Adam17, Adamdec1, Adamtsl4, Adap1, Adcy1, Adcyap1, Add1, Add2, Adgb, Adgre5, Adgrf5, Adgrg3, Adgrl4, Adipoq, Adipor1, Adipor2, Adm, Adm2, Adora2a, Adora3, Adrb3, Adrm1, Adtrp,
Afap1l2, Aftph, Agbl4, Agr2, Agtpbp1, Agtr1a, Agtrap, Ahcy, Ahnak, Ahsp, Aicda, Aire, Ajuba, Akap13, Akap9, Akna, Akr1a1, Akr1c19, Aldh1l2, Alg1, Alg13, Alox15, Amdhd1, Amelx, Amotl2,
Ampd2, Ampd3, Amt, Anapc7, Ang, Ank1, Ankfy1, Ankrd46, Ankrd52, Anpep, Anxa7, Ap4e1, Ap4m1, Apbb1ip, Apex2, Apoc4, Apoe, Apof, App, Aqp1, Ar, Arhgap17, Arhgap21, Arhgap25, Arhgap26,
Arhgef1, Arhgef16, Arhgef4, Arid1a, Arid4a, Arid5a, Arid5b, Arl4d, Arln, Armc2, Arpc1b, Arpc4, Arrdc4, Art1, Asah1, Asap1, Asb2, Asb7, Ascl4, Ash1l, Asl, Aspscr1, Asxl1, Atad5, Atg4b,
Atl2, Atm, Atn1, Atp13a3, Atp4a, Atp5mk, Atp6v0d1, Atp6v1c1, Atp6v1d, Atp7b, Atp8b1, Auh, Avp, Avpr1a, B2m, B3gnt6, B4galnt2, B4galnt3, B4galt1, B4galt3, Babam1, Bach2, Bahd1, Bak1, Bank1,
Bax, Baz2b, Bbc3, Bbln, Bbs5, Bbs9, Bcar3, Bckdha, Bcl10, Bcl11a, Bcl11b, Bcl2, Bcl2l11, Bcl3, Bcl6, Bcl6b, Bclaf1, Bcr, Bcs1l, Bdp1, Bean1, Becn1, Bex2, Bex6, Bhlhe40,
Birc3, Blnk, Bloc1s2, Bloc1s4, Bloc1s5, Blvra, Bmal1, Bmf, Bmp7, Bnc1, Bnip1, Bnip3l, Boc, Bod1, Bok, Bpgm, Bpi, Brcc3, Brd2, Brd9, Brix1, Brpf1, Bscl2, Bsg, Bst1,
Btbd3, Btc, Btg1, Btk, Btrc, Bub1, C1ql4, C1qtnf6, C1qtnf7, C2cd3, C3, C4b, C5ar2, C8a, C9orf72, Cab39, Cabp1, Cacna2d1, Cacybp, Cadm1, Camp, Camsap3, Capza1, Car9, Card11,
Card14, Cartpt, Casp8, Cbfa2t3, Cbfb, Cbl, Cblif, Cbx5, Ccdc127, Ccdc13, Ccdc150, Ccdc183, Ccdc40, Ccdc88b, Ccl2, Ccnb2, Ccnd3, Ccnt1, Ccr2, Ccr3, Ccr4, Ccr5, Ccr6, Ccr7, Ccr9,
Cd19, Cd1d1, Cd200, Cd209a, Cd209b, Cd209d, Cd22, Cd247, Cd27, Cd274, Cd28, Cd300a, Cd300c, Cd36, Cd38, Cd3e, Cd4, Cd40lg, Cd47, Cd48, Cd5, Cd55b, Cd59a, Cd59b, Cd6,
Cd69, Cd7, Cd72, Cd74, Cd79a, Cd79b, Cd82, Cd8a, Cd8b1, Cd96, Cdc20b, Cdc42, Cdc42ep5, Cdc7, Cdh10, Cdh17, Cdh5, Cdhr3, Cdk19, Cdk6, Cdkn1a, Cdkn1b, Cdkn2a, Cdkn2b, Cdkn2c,
Cds2, Ceacam5, Cebpa, Cebpe, Cep68, Cerk, Cers1, Ces2f, Cfap20dc, Cfb, Cfh, Cfhr1, Cgref1, Cgrrf1, Chd2, Chd7, Chd8, Chia1, Chordc1, Chrna5, Chrna7, Chrnb2, Chst1, Ciao2b, Cib2,
Ciita, Cilk1, Cimap1d, Cimap2, Cimip2b, Cish, Ciz1, Ckb, Clca1, Clcn1, Clcn7, Clcnkb, Cldn12, Cldn13, Cldn18, Cldn3, Cldn9, Clec10a, Clec2d, Clec4a2, Clec4d, Clec4g, Clic1, Clip2, Clock,
Clpp, Clptm1, Clspn, Clstn1, Cluh, Cmklr1, Cmtm4, Cnn2, Cnot3, Cnppd1, Coasy, Cog6, Col10a1, Col17a1, Col1a2, Col2a1, Col3a1, Col4a3, Col4a4, Col4a5, Commd9, Comt, Copa, Copg1, Cops7a,
Coro1a, Coro1c, Cotl1, Cox14, Cpap, Cpe, Cpm, Cpox, Cps1, Cpxm1, Cr2, Crabp1, Crebbp, Crppa, Crtam, Crx, Cry1, Csf1, Csf1r, Csf2ra, Csf2rb, Csf3, Csnk1g1, Cstb, Ctla4,
Ctnna2, Ctnnb1, Ctnnbip1, Ctsa, Ctse, Ctsg, Ctsk, Ctsl, Ctsm, Cttnbp2, Ctu2, Cx3cr1, Cxcl1, Cxcl13, Cxcl5, Cxcl9, Cxcr2, Cxcr4, Cxcr5, Cyb561, Cyb5d1, Cyba, Cyld, Cyp19a1, Cyp1a1,
Cyp7a1, Cyrib, Cystm1, Daam2, Dach2, Dbn1, Dbndd2, Dcaf15, Dcaf5, Dcc, Dcdc2b, Dck, Dclre1c, Ddx23, Def6, Defb3, Dennd5b, Dgka, Dgkz, Dhx15, Diaph1, Dicer1, Dido1, Dip2c, Dkk2,
Dlgap2, Dlk1, Dll1, Dmd, Dmtn, Dnaaf9, Dnajc11, Dnajc2, Dnajc3, Dnm2, Dnmt3b, Dnttip1, Dock10, Dock2, Dock6, Dock8, Dok3, Dok7, Dop1b, Dph6, Dpp3, Dpp4, Dpp9, Dpy19l4, Dsg3,
Dtnbp1, Duox2, Duoxa2, Dusp1, Dusp10, Dusp12, Dusp14, Dusp4, Dusp5, Dytn, E2f1, E2f2, E2f4, Ebf1, Ebi3, Eddm3b, Eef1d, Efhd2, Eftud2, Egln1, Egr1, Ehmt1, Eid2b, Eif1ad, Elf4,
Elfn2, Elk4, Elmo1, Elmod1, Emc4, Emc8, Eme1, Emsy, Eng, Enpp3, Entpd1, Entpd7, Ep300, Epas1, Epb41, Epb42, Epdr1, Epg5, Epm2a, Epor, Eps15, Eps8l2, Epx, Erap1, Ercc5,
Ermn, Esr1, Esr2, Ets1, Etv6, Evl, Ewsr1, Exoc6, Fam107b, Fam110b, Fam151b, Fam163a, Fam210a, Fam221a, Fam229b, Fam3a, Fam3d, Fam72a, Fam76b, Fam83g, Fancd2, Fancl, Farp2, Fas, Fasl,
Fbf1, Fblim1, Fbn1, Fbp2, Fbxl18, Fbxl19, Fbxo28, Fbxo36, Fbxo4, Fbxo42, Fbxo7, Fbxo9, Fbxw2, Fbxw26, Fbxw8, Fcgr2b, Fcgr3, Fcmr, Fdx2, Fech, Fen1, Fermt3, Fes, Fezf2, Ffar2,
Fgf2, Fgfbp3, Fgfr3, Fgg, Fgl1, Fgl2, Fhip1b, Fhip2b, Fkbp5, Fli1, Flna, Flt3, Flt3l, Fndc3a, Fndc9, Fnip1, Fos, Fosl2, Foxj3, Foxn1, Foxn2, Foxn4, Foxo3, Foxp2, Foxp3,
Fshr, Fstl1, Ftl1, Ftx, Fut4, Fzd1, Fzd9, G6pc3, Gabarapl2, Gadd45a, Galnt1, Galnt18, Galr1, Galr2, Gapt, Gata1, Gatad2b, Gcnt1, Gcnt4, Gcsh, Gdap2, Gfi1, Gfi1b, Gfus, Ggct,
Ggps1, Ggt1, Gimap1, Gimap5, Gimap6, Gk5, Glra2, Glrb, Gls2, Gm36723, Gm45837, Gm5127, Gm7694, Gmds, Gmps, Gnai2, Gnb1l, Gnb2, Gnpda1, Gnptab, Gnrh1, Golga7b, Gp6, Gp9, Gpa33,
Gpalpp1, Gpi1, Gpr101, Gpr137b, Gpr146, Gpr15, Gpr17, Gpr174, Gpr183, Gpr55, Gpr68, Gprc5c, Gpx7, Gramd4, Grap, Grap2, Grem2, Grk6, Gsdma3, Gsdmc, Gsn, Gt(ROSA)26Sor, Gtsf1l, Gulp1, H2-Aa,
H2-Ab1, H2-K1, H2-Oa, H2-Q10, H2-T24, Hapln3, Has1, Havcr1, Hax1, Hba-a1, Hba-x, Hbq1a, Hbs1l, Hcfc2, Hck, Hcn2, Hcrt, Hdac4, Hddc2, Hectd1, Hells, Herc1, Herc4, Herc6, Hexb,
Hfe, Hhat, Hif1an, Hipk3, Hirip3, Hk1, Hmbs, Hmga1, Hmgb3, Hmgn5, Hnrnpd, Hnrnph1, Hook3, Hoxa9, Hoxc13, Hprt1, Hpse, Hr, Hrg, Hsd17b11, Hspg2, Hyal2, Hycc1, Iapp, Ibsp,
Icam1, Icos, Id1, Id3, Idh2, Ier3, Ifi44, Ifih1, Ifnar1, Ifng, Ifngr1, Igf2bp3, Igha, Ighg1, Ighg2c, Ighm, Igkc, Iglc1, Ikbkb, Ikzf1, Ikzf3, Ikzf5, Il10, Il10ra, Il10rb,
Il13, Il13ra1, Il15ra, Il17a, Il17b, Il17f, Il17ra, Il18, Il18bp, Il1r2, Il1rl1, Il1rl2, Il2, Il20rb, Il25, Il27, Il27ra, Il2ra, Il2rb, Il2rg, Il36g, Il36rn, Il4, Il4ra, Il5,
Il6st, Il7r, Il9r, Impact, Ing4, Inpp4b, Inpp5d, Inpp5k, Ins2, Insyn2b, Ints3, Iqce, Iqcm, Iqgap1, Irag1, Irak3, Irf1, Irf2, Irf2bp2, Irf4, Irf8, Irgc, Irgq, Irs1, Itch,
Itfg2, Itga2b, Itgad, Itgal, Itgam, Itgax, Itgb2, Itgb3, Itgb5, Itgb7, Itk, Itln1, Itpkb, Jak1, Jak2, Jak3, Jam3, Jmjd4, Kash5, Katnal2, Kbtbd3, Kcne1, Kcne2, Kcnip1, Kcnj9,
Kcnk13, Kctd1, Kctd11, Kctd9, Kdelr1, Kdm1a, Kdm4c, Kdm5a, Kdm8, Keg1, Kel, Kif15, Kif5c, Kit, Kitl, Klf1, Klf13, Klf15, Klf3, Klhdc2, Klhdc7b, Klhl14, Klhl29, Klhl42, Klhl6,
Klk10, Klk4, Klra17, Klrb1, Kmt2a, Kmt2e, Kras, Krt1, Krt33b, Krt8, Ky, Lag3, Lage3, Lair1, Lama4, Lamp1, Lamp3, Lat, Lat2, Lbr, Lcat, Lck, Lcmt1, Lcn12, Lcn2,
Lcp2, Ldb3, Ldha, Ldlr, Lect2, Lef1, Lep, Lepr, Lgals2, Lgals3, Lgals9, Lgmn, Lgr5, Lgr6, Lhcgr, Lhx5, Lif, Lifr, Lig1, Lig4, Lilrb4a, Limd1, Lin54, Litaf, Lmbr1l,
Lmod3, Lnx1, Lox, Lpcat2, Lpin3, Lrba, Lrfn2, Lrfn5, Lrrc38, Lrrc8a, Lrrk1, Lrrtm1, Lsm14a, Lsp1, Lss, Lta, Ltb, Ltbp1, Ltbp3, Ltbp4, Ltbr, Ltn1, Luc7l, Luc7l3, Ly6a,
Ly6l, Ly86, Lyn, Macroh2a1, Madcam1, Magt1, Maml1, Mamld1, Man2a1, Man2b2, Map3k14, Map3k9, Map4k5, Mapk14, Mapkapk2, Marchf6, Mark2, Matk, Mavs, Mbd2, Mboat7, Mccc2, Mcidas, Mcm3, Mcm4,
Mcph1, Mdm4, Mecom, Mefv, Metrn, Mettl5, Mettl6, Mexis, Mfap2, Mfng, Mfsd1, Mgat2, Mgat4b, Mgrn1, Mical3, Mir122, Mir142hg, Mir144, Mir146, Mir150, Mir155, Mir181d, Mir223, Mir34a, Mir451a,
Mitf, Mki67, Mlf1, Mllt10, Mllt6, Mmaa, Mmgt2, Mmp11, Mmp19, Mmp20, Mmp9, Mmrn1, Morc3, Mospd2, Mpg, Mpl, Mpo, Mpp1, Mpped2, Mpz, Mpzl2, Mrc1, Mrps22, Ms4a1, Ms4a8a,
Msh5, Mta1, Mtch2, Mtnr1a, Mtor, Mtpap, Mtss1, Mtus1, Muc2, Muc6, Mxd1, Mxd4, Myb, Mybbp1a, Myc, Myct1, Myd88, Myh1, Myl6b, Myo1e, Myo1g, Myoz1, Mysm1, N4bp1, Naa16,
Nagk, Nalcn, Nav2, Nbeal2, Ncam2, Ncf2, Nckap1l, Ncoa2, Ncoa3, Ncoa5, Ncor2, Ncr1, Ndfip1, Nedd1, Nedd4, Nedd4l, Nedd9, Neil2, Nek8, Nek9, Nexmif, Nfatc1, Nfatc2, Nfatc2ip, Nfe2,
Nfe2l2, Nfic, Nfil3, Nfkb1, Nfkb2, Nfkbia, Nfkbib, Nherf1, Niban3, Ninl, Nkg7, Nkx2-3, Nlgn3, Nlrc3, Nlrp1a, Nlrp3, Nlrp6, Nmnat3, Nmt1, Nmt2, Nod2, Nos2, Nos3, Nosip, Notch2,
Notch3, Notum, Npas2, Npc1, Npm1, Npr3, Npsr1, Npy1r, Nqo2, Nras, Nrbp1, Nrde2, Nrip1, Nrxn1, Nsg1, Nsun2, Nsun5, Ntaq1, Ntrk1, Nub1, Nucks1, Nudcd3, Nup210, Nup62cl, Nwd1,
Nxn, Obox7, Ociad1, Opn3, Otud6a, Otud6b, Otud7b, P2rx5, P2rx7, Pacsin2, Pag1, Paip1, Pan2, Pank2, Pank3, Parp1, Parp12, Parp14, Pawr, Pax1, Pax5, Paxx, Pbx4, Pclaf, Pcsk1,
Pcsk9, Pdcd1, Pdcd1lg2, Pdgfb, Pdgfc, Pdgfra, Pdia6, Pdlim7, Pdxp, Pdzd8, Peli1, Pepd, Per2, Pf4, Pfkfb2, Pfkm, Pgap4, Phb1, Phf19, Phf20, Phf8, Phip, Phkg2, Phldb2, Phyh,
Pi16, Pi4ka, Pias1, Picalm, Piezo1, Pik3ap1, Pik3c2a, Pik3cd, Pik3cg, Pik3r1, Pik3r5, Pik3r6, Pilra, Pip4k2c, Pip4p1, Pirb, Pitx3, Pkd1, Pkhd1l1, Pklr, Pkn1, Pknox1, Pla1a, Pla2g15, Pla2g2d,
Pla2g4a, Pla2g5, Plaat5, Plac8, Plat, Plau, Plcd1, Plce1, Plcg2, Plcl2, Pld4, Plek2, Plekhm2, Plet1, Plpp6, Pml, Pnma8b, Pnp, Podxl2, Polb, Pole3, Pole4, Polg, Pomt1, Popdc1,
Postn, Pou2af1, Pou2af3, Ppard, Ppbp, Ppia, Ppic, Ppm1d, Ppm1n, Ppp1r17, Ppp1r18, Ppp2r1b, Ppp2r2b, Ppp2r5c, Ppp3cb, Ppp4c, Ppp4r1, Ppp5c, Ppt2, Prdm11, Prdm16, Prdx1, Prdx2, Prex1, Prf1,
Prkaa1, Prkab1, Prkab2, Prkag1, Prkcb, Prkcd, Prkch, Prkd1, Prkdc, Prkg1, Prl7d1, Prmt3, Prox1, Prpf3, Prps1, Prr27, Prtn3, Psma8, Psmb10, Psmb11, Pstpip1, Ptch2, Ptcra, Ptgdr, Ptgdr2,
Ptgs2, Ptpn11, Ptpn13, Ptpn2, Ptpn22, Ptpn6, Ptprc, Ptprd, Ptprj, Pts, Pttg1, Pus1, Pwwp3a, Qpctl, Rab19, Rab33b, Rab3c, Rab3il1, Rab5a, Rabgef1, Rac1, Rac2, Rad1, Rad50, Rad54l2,
Raf1, Rag1, Rag2, Ralb, Ramp1, Rap1gap, Raph1, Rasa3, Rasal3, Rasgrp1, Rassf5, Rbm15, Rbp1, Rc3h1, Reg3g, Rel, Rela, Relb, Retnlb, Retreg2, Rexo2, Rft1, Rgl1, Rgs1, Rgs13,
Rgs3, Rgs4, Rgs9, Rhbdd3, Rhbdf1, Rhobtb1, Rhoh, Ric8b, Rigi, Rinl, Rnase11, Rnase6, Rnaseh2a, Rnd3, Rnf10, Rnf149, Rnf168, Rnf169, Rnf19b, Rnf20, Rnf208, Rnf213, Rnf216, Rorc, Rpa1,
Rpe65, Rps9, Rragc, Rras, Rras2, Rreb1, Rrm2b, Rspo1, Rtbdn, Rtp3, Rtraf, Runx1, Runx2, Runx3, Ruvbl2, Rwdd1, Rxfp2, Rxylt1, Ryk, S1pr1, S1pr2, Samd9l, Samsn1, Sart1, Saxo1,
Saysd1, Sbf1, Sbno1, Scarb2, Scarf1, Scg5, Scmh1, Scml4, Sctr, Sdc4, Sec63, Secisbp2, Sele, Sell, Selp, Selplg, Sema4d, Serpine1, Sesn1, Setd3, Setd5, Setd6, Setdb2, Setx, Sf3b1,
Sfrp4, Sftpd, Sfxn1, Sgce, Sgpl1, Sgsh, Sgsm1, Sh2b2, Sh2b3, Sh2d1a, Sh3bp2, Sh3tc1, Sh3yl1, Sharpin, Shisa6, Sidt2, Siglec1, Siglecf, Siglecg, Siglech, Sik3, Sipa1, Sirt1, Sirt7, Sit1,
Skic8, Slamf9, Slc11a1, Slc11a2, Slc12a2, Slc13a3, Slc13a5, Slc15a3, Slc19a2, Slc1a5, Slc20a1, Slc28a1, Slc28a3, Slc29a3, Slc33a1, Slc35c1, Slc38a2, Slc39a3, Slc3a1, Slc40a1, Slc46a3, Slc48a1, Slc4a1, Slc4a4, Slc6a4,
Slc6a6, Slc7a5, Slc7a7, Slco1a5, Slco4c1, Slfn14, Slfn2, Slx4, Smad3, Smap1, Smc3, Smc5, Smc6, Smcr8, Smoc1, Smpd1, Smpdl3b, Sms, Snap25, Snd1, Snrnp40, Snx13, Snx8, Socs1, Socs3,
Socs4, Son, Sos1, Sox21, Sox8, Spag11a, Spata2, Spata31f3, Speg, Spg11, Sphk1, Sphk2, Spi1, Spink14, Spink2, Spink5, Spink6, Spns2, Spns3, Spp1, Spr, Spred1, Spta1, Sptb, Spz1,
Sqstm1, Srpk3, Ssbp2, Ssh2, Sspn, St3gal2, St6gal1, St6galnac2, Stard7, Stat1, Stat5b, Stau2, Steap3, Steap4, Stim1, Sting1, Stk10, Stk17b, Stk26, Stk38, Stk4, Stra6l, Stx11, Stx2, Sugct,
Sumf1, Sun1, Sun2, Susd6, Suz12, Svep1, Syk, Syngr2, Synj1, Synpo2, Sytl1, Taf15, Tagln2, Tal1, Tank, Taok1, Tap1, Tap2, Tbata, Tbk1, Tbkbp1, Tbrg1, Tbx20, Tbx21, Tcaim,
Tcf12, Tcf3, Tcf4, Tcf7, Tcim, Tcirg1, Tent5a, Tent5c, Tespa1, Tet2, Tex261, Tfrc, Tg, Tgfa, Tgfb1, Tgfbi, Tgm2, Thbs1, Thbs2, Thbs4, Themis, Thop1, Thrb, Tial1, Ticam1,
Tifab, Timd2, Timd4, Timd6, Timmdc1, Timp1, Timp2, Tinf2, Tiparp, Tle4, Tlr2, Tlr7, Tlr8, Tlx1, Tm7sf2, Tmcc2, Tmco1, Tmem100, Tmem121b, Tmem127, Tmem178, Tmem212, Tmem219, Tmem248, Tmem256,
Tmem72, Tmem8b, Tmprss15, Tmprss6, Tmub1, Tmub2, Tnf, Tnfaip3, Tnfaip8, Tnfaip8l2, Tnfrsf10b, Tnfrsf11a, Tnfrsf11b, Tnfrsf13b, Tnfrsf1a, Tnfrsf21, Tnfrsf25, Tnfrsf8, Tnfrsf9, Tnfsf12, Tnfsf13, Tnfsf13b, Tnfsf15, Tnip1, Tnk2,
Tob2, Tom1l2, Tomm20, Tomm5, Tor1b, Tor3a, Tpcn2, Tpgs2, Tph2, Tpi1, Tpm4, Tpmt, Tpp2, Tppp, Tppp3, Tra2a, Traf1, Traf2, Traf3ip2, Traf3ip3, Trappc9, Treh, Trex1, Trf, Trib1,
Trib2, Trim30a, Trim31, Trim39, Trim46, Trio, Trip13, Trp53, Trp53bp1, Trp73, Trpm7, Trpv5, Trub1, Tsc22d3, Tspan33, Tspo, Tspo2, Tst, Tstd1, Ttc28, Ttc39b, Ttc39c, Ttc7, Tti2, Ttll11,
Tusc2, Twsg1, Txlna, Txnip, Txnl1, Tyro3, Tyrobp, U2af2, Ubac1, Ubd, Ube2b, Ube2i, Ube2j2, Ube2u, Ube2w, Ube3c, Ubox5, Ubr7, Uckl1, Ucp1, Ugcg, Uhrf1, Uhrf2, Ulk1, Unc13d,
Unc93b1, Unk, Upf3b, Uqcrb, Urah, Uros, Usp15, Usp16, Usp17lc, Usp21, Usp22, Usp25, Usp32, Usp33, Usp42, Usp54, Utp4, Vav1, Vcam1, Vcp, Vegfb, Vhl, Vpreb1a, Vps33a, Vsig10,
Vsig4, Vstm2l, Vtcn1, Wac, Wars1, Was, Wbp1, Wbp1l, Wbp2, Wdr1, Wdr41, Wdr45, Wdr53, Wipf1, Wnt4, Wrn, Xcl1, Xpa, Xpnpep1, Xpo7, Xrcc5, Xrcc6, Ydjc, Yipf6, Yod1,
Ywhaz, Zap70, Zbtb1, Zbtb46, Zbtb7b, Zc3h12a, Zc3h12c, Zc3h12d, Zc3hav1l, Zdhhc12, Zdhhc13, Zdhhc2, Zdhhc23, Zeb1, Zfand2b, Zfp119a, Zfp207, Zfp219, Zfp260, Zfp276, Zfp318, Zfp35, Zfp36, Zfp398, Zfp420,
Zfp467, Zfp469, Zfp474, Zfp503, Zfp513, Zfp532, Zfp638, Zfp689, Zfp760, Zfp771, Zfp950, Zfpm1, Zfyve16, Zmym2, Zmynd12, Znhit2, Zranb1, Zrsr2, Zscan10, Zswim1

Gene set: MP_INCREASED_HEMATOPOIETIC_CELL_NUMBER
greater than expected number of cells of the hematopoietic lineage
Exact source: MP:0011181
